Nervous System Malformations (part 1 of 2)
Homo sapiens, Harmonizome dataset CTD Gene-Disease Associations

Link: http://ctdbase.org/detail.go?type=disease&acc=MESH:D009421
Set type: disease
Association: gene-disease associations by manual literature curation
Measurement: association by literature curation

Genes (3604):
HOXA1, SPRED1, ACTB, HOXB1, PAX6, PAX3, ACTG1, TP73, FGD1, L2HGDH, BAX, CAT, TNF, CASP3, BCL2, DDIT3, NRP1, FOS, JUN, IGFBP3, IFNG, BCL2L1, TJP1, TIMP1, COL1A2,
HSP90AA1, VEGFA, S100A8, MAPK8, CASP8, KRT15, NFKB1, MAOA, PTEN, EGR1, FAS, EGR3, IL2, CEBPB, DUSP1, TKT, RELA, IL4, IL6, NR1I3, FN1, CYCS, PRKCA, AKT1, GAP43,
CRABP2, CDKN1A, CREB1, CYP3A4, IL1B, SOD1, CCL2, IL10, FZD5, TP53, MAPK3, SP1, CDKN1C, MBP, VCL, PARP1, TH, FASN, HSPA1A, EGFR, MMP2, BMP4, DHRS3, COL1A1, PTGS2,
TGFB1, GLUL, RAD51, CA2, ITGB1, THBS1, GCLC, GATA3, TNFRSF1A, HIF1A, STAT3, SLC7A11, WNT5B, CCN1, GRIK2, KRT8, NR2F1, CCND3, FBLN1, CYP1A1, BAD, DHCR24, ABCC3, NR1I2, APOE,
CCND1, UNG, TGFB2, IGF1, ICAM1, VIM, SOD2, MAPK1, EIF4EBP1, FADS2, SNCA, SPP1, CCR2, MMP13, ITGA2, ATF2, CTSB, LCN2, HMGCS1, SOCS1, SC5D, RRAD, CDKN1B, TNFSF10, SCARB1,
CDH1, ACHE, HSPB1, DDIT4, KCTD12, IGF1R, DNAJB1, CXCL10, GSR, TK1, CTSD, NRTN, HSPA5, HMOX1, PPP2R2C, CTSL, AIFM1, CKM, VCAM1, CASP9, DHFR, CCNA2, AR, ADCY7, GSTM1,
CHDH, EPHX1, NR4A1, RPS3, PDGFRB, COL2A1, PCNA, KDR, DSC2, CALR, GAL, MAP2, PBX1, FYN, IL1A, BDNF, MET, GPX2, PIK3R3, FSHB, GLDC, NGF, GPX1, DKK1, EZR,
BSG, JUNB, CFLAR, IER3, CYP11A1, PVALB, PIGA, IRS1, FOXA1, CYP19A1, GSK3B, LTF, MYL6, MFAP2, SLC7A5, CYP51A1, NFE2L2, ITGB3, XDH, GPX3, CTSH, KRT19, TUBA4A, MDK, DRD1,
HSP90B1, CYP26A1, XIAP, MMP9, CRYAB, SGK1, ALDH1A1, ODC1, GRIA2, STAR, NCOA3, FOXA2, BTG2, PPARG, ALDOA, EPHA4, REV3L, ATF4, LPL, TNFSF9, ID2, DNAJB9, NFKBIA, HSD17B7, DUSP10,
NOS2, UBE2C, MSMO1, LHB, RND1, FDPS, CYP1B1, NR2F2, TIMP2, ABCC2, ACTA2, EEF2, CDH2, MMP3, PCDH8, CYP17A1, COL6A1, BID, INSR, SLIT3, ADAMTS9, IDI1, RHOB, LYN, BCAT1,
FGFR1, ALAS1, FAM107A, ALDH2, FOSB, VASP, GCLM, CYP3A7, PLAU, APP, TXNRD1, FDFT1, BLVRB, WNT5A, ALCAM, COCH, IL1R1, SLC2A2, SERPINE1, MYC, EGR2, PRDX2, IL12B, ATF3, CSF2,
RORA, TGIF1, TANK, MAPK14, PRNP, PDGFA, S100A9, SLC31A1, RND3, MCM7, ACTA1, PLA2G12A, TFDP2, GSTP1, SLC29A1, ATP5F1A, DMD, PKP2, DTYMK, TGFBR2, CYP2C9, EFHD1, FZD4, EIF2S2, ARHGEF7,
HSPH1, GRIN1, SRC, ABCB1, NEDD9, CHRNA4, OLFM1, MPO, EFNA1, PRKCB, POMC, CYP2E1, PDIA4, MKI67, SLC19A1, TLL2, PTK2, ESR1, SERPINB9, EIF3A, EMP1, BNIP3L, RAD50, CCN2, KRT6A,
SCG3, ACACA, SCD, DUSP6, TUBA1A, UGDH, GAPDH, CTNNB1, CXCL1, PLAT, CCNG1, GDF15, ACAA2, MKNK2, SYNE1, SPSB1, BCL2L11, CTSA, MED14, GNB4, TXN, GDNF, GJA1, STAT1, RRM2,
DNMT1, LDHB, CLU, STAT5B, SLIT2, CDK5, ADCY1, AIF1L, NANOS1, FGF2, SAT1, ACOX1, RBP1, AFP, PPP1R15A, COL3A1, CDC42, ERN1, GUSB, S100B, QKI, AK5, WFDC2, COL12A1, DPYSL2,
INSIG1, PALLD, NQO1, UCHL1, CD38, GADD45A, ME1, HSPA4, ANP32A, ATP1B1, MCM5, MEOX1, LOXL2, LY6E, NR3C1, PIK3CA, PIM1, CNR1, MDM2, PCK1, SERPINB2, VLDLR, CXCR4, HSD17B10, RPS6KA1,
IER5, ZBTB16, CCND2, TAC1, SPRR2D, GABRP, OPRK1, IGFBP2, NEFL, ENC1, CXCL8, MAP1B, ELF3, MAPT, MGMT, NTRK2, HNF4A, CKB, TCF21, FZD8, RB1, ACSL5, KLF4, GAD1, BHLHE40,
ATM, FOXO1, FAT1, SERPINA3, EEF1G, PDZK1, SLC16A3, SRM, TMEM97, CD14, GALR2, MLPH, CD44, CALB1, TFDP1, ACTG2, MYH10, COL5A2, OCLN, B2M, CITED2, KRT5, UBE2I, FABP2, PIK3R2,
EFNB2, PPARGC1B, EBP, LCK, HAS2, POSTN, PTPRZ1, TNFRSF10B, SATB1, DRD2, HSPE1, GOT1, CP, CDK2, CASP1, CYB5A, KRT17, PRLR, MXD1, CCNE2, NUCLEOLIN, TFPI, GCNT3, PLD3, ARHGAP26,
FCGRT, GSTK1, CTH, COL6A3, UGT1A1, MSMB, ELOVL1, SULT2A1, EDN1, ENO3, IKBKG, HMGA1, ABAT, MT2A, MAT2A, KRT10, MDH1, TUBA1C, NEUROG1, CD81, IRX5, PITX2, SLC4A8, LOX, ABCA1,
IL15, FHL1, LEF1, RARB, SPARC, LDLR, SCN1A, ARHGEF2, H2BC5, NCALD, RAI14, TFF2, LPIN1, VCAN, SELP, MAFB, NDRG2, PIK3R1, CALCA, CDK6, CYP2J2, EIF3C, HOXB4, PMVK, HBEGF,
ZEB1, MGST3, RPSA, CAPN1, HSD11B1, CSTA, GABRD, PLP1, INA, ARG1, BNIP3, CSTB, NREP, PER1, FOLR1, SLC2A1, SORBS2, HHIP, PFN1, FGF8, PDLIM2, PAK2, PRKCE, ASPNAT, CAPN5,
ATRX, HSPA8, TIMP3, STMN1, CYP1A2, CHAT, ACAT2, EIF5, ACP5, ITGA1, CABLES1, APAF1, SMAD3, EPO, CDC20, RHOA, EPHX2, IL18, H2AX, TOP2A, NFKB2, TCF4, HDC, IFIT1, MYB,
SLC1A3, KRT18, ARNT, UBE2D2, G6PD, CD151, CYP2C19, FASLG, CTSC, LTBR, ETV4, KIF2C, TRIM16, SPRR2E, CFB, LMNB1, ASS1, GRIA1, NME1, CTPS1, PTPRO, TYROBP, PLCB1, PCK2, ARC,
GH1, BCHE, CRH, XRCC1, MMP7, TFRC, STC2, ATP5PD, HPCAL1, TACSTD2, MCL1, TAT, SREBF1, CD9, CAPN2, EIF4E, IGF2, SRXN1, EPB41L2, LRP8, IGFBP4, SKAP2, TMPO, TPM3, PLCG1,
ABCC5, DNMT3B, CBS, PLPP3, DUSP5, PPARGC1A, SEC61A1, LGMN, CYP3A5, MAPK13, AK3, ESRRG, CD4, CKS2, IRS2, SOCS2, HSPA1B, ITGA3, CBL, DUSP8, ARPC1B, MYLK, CCNB1, SPRR2G, ABCG2,
GCNT2, PHGDH, KRT14, GSTO1, POU2F1, RPL23, NDRG1, CDK4, MARCKS, NCF2, FZD3, TP53INP2, FCGBP, PKDCC, RAB38, CYP4F3, IGSF8, TAGLN3, PRSS35, SUSD3, BASP1, CRISPLD2, H2BC21, ARHGDIB, GM2A,
PDCD4, BAG3, PSAT1, MAP2K6, CX3CL1, MT3, NUPR1, JAK1, DNAJB4, NRP2, ALDH5A1, TOP2B, AGR2, F3, HSD17B1, FABP3, PTGES, ENO1, XBP1, UBL3, E2F4, E2F1, CHRNA5, KRT7, RRAS2,
DNAJA1, PCDH7, BUB1B, FABP5, RBPMS, TRIB3, CCNE1, FADD, IGFBP1, HGF, BOK, SHMT1, ATP1B3, ILK, CYP7B1, SLC11A2, ZP3, DNAJC15, PTGS1, DOP1B, ANXA3, TNC, MAPK9, SLCO2A1, KMT2A,
LAMC1, EGF, KLF9, TGFB3, CCL3, RAMP1, GFRA1, ENPP1, EIF4A1, GAS1, TF, CYP2B6, EPHA3, HOXB6, SPRR1B, S100A4, ROCK2, MYLIP, AHSG, TUBB2B, NEFH, ENPP2, HMGCR, BTG1, HES1,
NCOA1, HMGB2, SLC1A2, PPIF, CDH11, OLFML3, RACK1, DNAJB6, GNAQ, SMC2, TIA1, GNG4, GRM3, MTF2, PEG10, CHN1, STRIP2, CMTM7, RGS20, KRT80, BACH1, SOX17, CDC6, PA2G4, CYP7A1,
MGP, PDGFRA, GRB10, HS6ST2, TTLL12, SPTBN2, HLA-E, GRIK1, STEAP3, GNG12, CPSF6, DOK4, EFNB3, IFRD1, LSS, CDON, NR1H3, ITPR1, PRKCD, NAMPT, DHCR7, SLC10A1, LAMP2, TUBB, BARD1,
CCR9, EPHA7, NRIP3, GNA11, PLOD1, ARPP21, C1QTNF4, SLC40A1, EIF2S1, EIF2AK3, F2, SDF2, HSP90AB1, GPX4, ITGB5, SFRP2, MT1E, WARS1, PGF, PGK1, PHLDA1, TYMS, GDPD5, ULK1, APLP1,
EIF1AX, ACIN1, ZIC1, RPS6KA3, TSC22D1, F2R, PLTP, CDT1, RARG, NDC80, RAF1, SLC16A1, ABCC1, EEIG1, PLLP, INPP4B, TK2, WAS, LFNG, TOMM70, CCT8, FABP6, GABRA5, MADD, PTPRA,
DVL1, KAT6B, CASP12, NR4A2, CKS1B, HSPD1, GEM, ACADVL, SERPINF1, SLC39A8, PSMC5, CCL5, ALB, CIAO1, PADI1, IL23A, COL5A1, INHBB, HDLBP, CHRNB2, HOMER2, SEPTIN4, TSPAN5, STX1A, NR1H4,
MFGE8, NHERF1, NFAT5, ZFP36L1, PTMA, SQLE, H1-2, ADORA1, ALAS2, RFC3, MAP2K3, IFNGR1, SLC1A4, SLC32A1, DLG5, CNDP2, SURF4, NELL2, FLG, PPAN, PRTN3, IGSF1, WDR4, GRIK5, GPRC5C,
GPRC5B, CTPS2, GADD45G, IGFBP5, CCL7, F2RL1, HMOX2, THY1, ARRDC3, GLUD1, MUC1, SLPI, HNRNPA2B1, G6PC1, CREBBP, RPH3A, PLOD2, TXK, ARHGDIA, GUCY1A1, RASD1, EXTL3, TPK1, BCAP31, GIMAP1,
RAB27A, EOMES, DNPH1, CD24, FAM20C, TENM3, DNAJC9, COX7A2, MAP2K1, CXCL2, PHLDA2, MMP10, MCM10, ALDOB, CASP2, CHRNA3, CEACAM1, CYP46A1, PAFAH1B3, RBM24, SH3GLB1, PCP4, CTNND2, DLG4, PIPOX,
RBBP7, MBD2, SEPTIN11, VASN, PARVA, MMP1, HSPA9, FHL2, IFIT3, ECI1, FGF1, MAFF, CASP7, UGT1A7, TMED9, SPRED2, EVX1, MYBBP1A, PPFIBP1, IRX3, CIRBP, TLN2, NPTX2, LAMC2, TENT5C,
CYP4F2, CLDN11, PIM3, HAT1, SDC2, RGS2, PLA2G4A, ACKR2, LDHA, CD40, SULT1A1, PON1, CASP6, FEN1, DUSP4, MAOB, PKM, ITGA8, COL14A1, MATN2, EFEMP2, TBX21, E2F5, LTBP4, LACTB2,
ASIC2, BCL11A, ENAH, SDC1, MEF2C, ITGA5, TAP1, PPP3CA, MTHFD2, SLC27A2, IRF7, RARA, CAMK2G, TAF9B, LPP, PLPP2, CDC45, MATR3, MAL2, MYO5B, CYBA, SLITRK5, NFKBIZ, PROS1, E2F8,
GLS, HOXD8, ACTL6A, RELT, AHR, RAC1, PIR, CGB3, RBP4, IGFBP6, ISG15, TGFA, PITPNC1, PRPH, LIMCH1, CTBP2, LGALS7, H2BC9, HES5, NRN1, KLF13, APOB, HTR1B, COL18A1, MVD,
GATA4, SELL, FBN1, GBP2, ERRFI1, MSH6, ADCY6, SERPINB8, NCOA7, FANCC, KRT13, MMP11, DHRS9, RPL32, FETUB, MLLT11, IRF8, STXBP1, BMI1, RGS10, STEAP1, PRKCQ, VWF, RRM1, UBC,
CST3, TRNP1, LITAF, CFL1, SCEL, POLD4, CPD, CD3D, TRAF5, TACC1, KRT23, NEXN, PLEC, AACS, SMOC2, COX7B, RHOBTB1, S1PR3, MYOF, EPCAM, HSPB8, DGAT2, TUBB3, ITGAM, LIPC,
CBX3, DBT, ARHGEF3, MYO6, ARAF, COX6A1, FOXP2, SDHB, TPR, FLOT1, CENPU, FNDC3B, NUDT4, PIGR, S100A10, PRKCZ, KRT75, HOXB13, WNT7B, ENTPD3, CTNNBIP1, MED6, HOXC4, RPE, MAP3K1,
TMEM125, HERPUD1, SLC1A1, SOS1, PRKCI, LAMA2, FKBP1B, B4GALT1, AGPAT3, COX17, OAS1, BST2, EDNRB, NPY, SLC2A4, HK2, NTF3, KLF5, SELENBP1, RXRG, BDKRB2, OPRM1, MME, MT1X, VEGFC,
C1S, AKT2, GNA12, CMPK2, DDX21, CACNA1D, CDC7, VDR, POR, HAMP, GJB2, CPT1B, GRIN3B, ALPG, WDR75, MRPS33, TAF10, IL20RA, ABCG1, TFAP2C, RPA1, CDC25A, EP300, COX6A2, CD52,
DACT1, GLB1, ECM1, GNG11, LIMA1, DDT, PTPRG, ORC1, BHMT, PPP1R1B, PTK2B, SIAH2, FLNC, EI24, TCF3, RHOQ, RPS15, RSRP1, PPP1CB, ELOVL2, CYFIP2, SKIL, ACY1, DKK3, GRINA,
GULP1, ATP5F1E, ARRB1, LMO7, SRSF3, PCOLCE, EFNB1, ACO1, ESR2, TTR, CALM1, CLDN1, CCL25, LY75, FXYD7, PLOD3, FUT2, POU2AF1, DFFB, MYL12B, LRRFIP1, TTF1, AGMAT, IMPDH2, LTBP1,
SERTAD1, SPARCL1, NCAPD2, PPP2R2B, SULT1C2, IL12A, ERBB2, EEF1A1, IL6ST, PER2, GJB1, IDH1, SERPINH1, DNMT3A, HADH, KRAS, ATP5PO, MAPK11, EMP2, CBX5, GART, ATAD2, HSD17B11, HDAC3, CAVIN3,
RAPGEF4, LAMP3, RARRES1, CARTPT, MFAP4, DDR1, CDKN2D, TCF7L2, RPS7, MYO5A, GSTA2, SLC25A48, GSTM3, CHEK1, NPM1, MSH2, ALDH3A1, DCN, TM7SF2, MAP3K5, NR3C2, GZMA, GLI2, ARTN, GARS1,
IFI44, HDAC5, TFAP2A, FUT8, DNAH8, NR2F6, MAP2K5, BMP1, CA12, FSCN1, ST13, CYB5R2, GDF10, SOAT1, HNRNPDL, BAZ1A, MEGF10, RMI2, EPB41L1, ELAC2, SNCAIP, SGTB, MYBPC2, G3BP2, C1QTNF3,
ABHD15, TMOD4, GPT, CPT1A, PLD1, ENO2, CXCL9, RET, C3, COL6A2, HNRNPK, RPA2, RPS3A, RAB14, CADM1, DSP, NASP, GNA13, AGRN, FADS3, TWIST1, DHRS2, STEAP4, SPRR1A, CLDN7,
HSPB6, PMAIP1, MGLL, PRKAR2B, FCER1G, GLIPR1, UGT2B17, FZD7, GSK3A, EIF3B, IFI27, TSHR, SCARB2, HAND2, RHOT2, SHOX2, ADCYAP1R1, ST8SIA3, RNASEH1, TNFRSF18, SMC5, MELTF, PWP2, NEIL2, SLC75A1,
UBL5, COIL, HOXD10, CDK10, CARM1, PHB1, DDC, CDKN3, SLC22A5, SERPINA1, PDX1, DCT, PFKM, QSOX1, CSNK2A2, EIF1, HAO2, HSD17B6, IFITM3, DUSP2, APLP2, SQSTM1, CYP27A1, HSF1, ACLY,
GHR, GCK, INHA, IL10RA, FBN2, RPLP0, ENPEP, FLNB, HEY1, MYH9, HLA-A, CLDND1, MED30, ATN1, PTPRB, RASAL1, GLOD4, CBFA2T3, BCAS1, SLFN5, CDH6, TEX2, TMEM42, CXCL12, CYP24A1,
COX5B, MRAS, GRB14, H19, NIBAN1, SRGN, TSHB, DPEP2, AKR7A3, BECN1, CREM, ADORA2A, ENDOG, PGRMC1, SLC23A2, GPAT3, SPON1, RAC2, EIF4G1, KPNB1, CELF2, PDPK1, STAT2, PDE4D, STMN3,
KIF21B, SELENOP, G0S2, MECR, CIB1, TSC22D3, APOA4, SLC26A3, ELF2, CAPN10, PTPRH, SIN3A, HPS3, MPHOSPH9, CEMIP, RAB5C, MANSC1, PAQR8, RRP12, MDFIC, GFAP, QARS, SOX3, ATP6AP1, IL15RA,
HCN2, PHF19, DCXR, ISYNA1, PRKACB, BDH1, CD8A, LOXL1, GNRHR, FANCD2, CNN3, FOXQ1, EIF4A2, PAK1, PGR, CHRM2, CDK1, EPOR, DST, PSMD1, BAMBI, AXIN2, IVL, ATP6V1A, IRF9,
ARG2, UGT1A8, LEFTY1, FAM3C, SRPX2, HOXA13, TMCC3, PDCD11, NOS3, TENM4, HES2, MRPL20, RAB2A, NIBAN2, ATP11A, SPOCK3, FAR2, TMEM38B, CEBPA, LGALS1, MCM2, PSMB2, TPD52L1, TXNL1, SLC4A4,
VCP, OXTR, TPD52, SOX2, CAMK4, EIF2AK2, LAMA3, HPGD, MCM6, THRA, ACADM, GRIN2A, TRPV1, GSS, AIF1, E2F2, NSDHL, LYZ, YWHAB, ITGB6, CHKA, KIF15, ASPH, ANGPT2, GINS2,
RXRA, DNAJC21, WDR18, ZFPM2, TMED4, DNAJA3, GBA1, VRK2, IL17RD, AIP, CLSTN3, PTPN18, PGPEP1, SYNPO2, ANKH, FERMT1, UBE2M, MYOM1, OTULINL, BTK, PPM1H, GPSM1, SPRR2A, KRT1, SLC7A2,
GAD2, GALNT14, GRIN2B, FMO1, AURKB, INHBA, MTUS1, APOC1, LAMB3, LGALS3BP, TRAF2, CAPG, NQO2, ADK, IDH3A, HSD3B1, SLC2A3, NAPEPLD, FOXG1, RBP2, ATP10D, OTUB2, TULP3, PORCN, CLCN7,
SAT2, GPR88, HOXA10, CD27, AMFR, ABCA12, EYA2, LGI1, SHISA5, LMO2, BYSL, SERTAD4, MTMR7, HIVEP3, RAB3C, TAGLN, AQP1, GSTM2, PSMC4, RBBP4, KCNN4, CAMK2D, PRSS8, GTSE1, FOXP1,
PSMA1, TOB1, DLD, HMGCS2, AQP3, PDIA3, FKBP5, PSMB3, PCSK9, AOC1, PIK3CD, NR5A1, LMCD1, PAICS, TFF3, SYT4, WDR3, HDAC7, UVRAG, DUSP11, LIN7B, SOD3, CHAC2, ALAD, CLCA2,
MSRB3, NDUFB4, PBX3, TPM1, SLCO4C1, CD5, SPAG4, COMMD3, XPC, SNAI2, ELOVL5, PSMB8, PRIM1, CLIC4, FOXO3, SHBG, SHH, KYNU, FBXO5, POLA1, WIPI1, AKAP9, CYP2C8, SULF2, DFFA,
BAG1, HHEX, APCS, MAL, HNF1A, SERPING1, THRB, SLC3A2, HOXA2, ASAP1, PREPL, POLR2F, GHITM, MCCC1, HPCA, MXRA7, ATRNL1, SLC6A14, CXCR5, GLRX2, TNXB, ULK2, CLIC3, SPIN4, EPHB3,
CDK13, MFAP3L, NAPA, KBTBD11, SAC3D1, TBC1D1, FMO4, TNNC2, SELENOK, CCNDBP1, SLC24A3, FUT4, ELMO1, NPIPB3, PIANP, CMTM5, MAB21L4, SLC47A2, CYBC1, GLT8D2, PSMB4, SMOX, PTPRC, FMO5, LPAR1,
CYP26B1, CAMK2B, CPE, CIDEA, PRSS23, ADH4, ANGPT1, TGM1, CD36, GPER1, ASAH1, CD69, S100P, C1QA, CSTF2, FASTK, HNRNPD, GAB2, ING3, SIPA1L2, MPC2, MND1, PLCD4, P2RX5, ITM2C,
JPH1, SH3YL1, CD3E, PRKX, CCDC86, FAM110B, MAD1L1, KMT2C, TMTC1, DNER, RAB15, ABHD11, KIF5C, FKBP3, JUND, PPARD, IL5, SCD5, STAT6, PAPSS2, MAP2K4, ADH1A, TFPI2, SLC6A6, MECP2,
HTRA1, NFIX, SYNCRIP, CGA, TACC3, NOL3, S100G, FMO3, UBA2, RPL7A, AP2B1, REST, CEBPD, PCDH18, PNPO, HNRNPC, METRN, STAMBPL1, NMT1, SLC30A10, AKTIP, PADI2, CDCP1, RAMP3, PEX3,
NPHP4, DUSP9, RELN, GRIA3, COL11A1, NCAM1, PDGFB, GMNN, HOMER1, AHNAK, CXCL14, FAM219A, HOXC8, NR5A2, LINC00261, LTB, COMMD6, ELAPOR1, AK4, MYBL2, TNFAIP3, CFAP97, TNFSF11, GBX2, MIR22HG,
MECOM, RTN1, AGXT2, AMOTL2, ITPK1, MXD4, MSRB1, NRXN3, ASGR2, MYO7A, CYB561, GOLM1, RPS9, PRRC2C, TCOF1, TMEM45B, LRP1, CEBPG, DDAH1, SORD, EIF5A, HRAS, PENK, HTR1A, CSF1R,
PFKP, KLHL24, ATF5, TNFRSF11B, MEIS1, SGPL1, PRPF8, FZD6, SUV39H1, PEX2, SLC25A15, PDSS1, ACTN2, SOSTDC1, DAPK2, H2AZ2, HSPB3, RPRM, TMEM45A, UBA7, GFI1, EHD2, DEPTOR, RERG, HEBP1
